Hidradenoma
Homo sapiens, Harmonizome dataset DISEASES Text-mining Gene-Disease Association Evidence Scores 2025

Set type: disease
Association: gene-disease associations from automated text-mining of biomedical literature
Measurement: association by text-mining

Genes (90):
CRTC1 PIP CRTC3 KRT5 KRT7 CEACAM5 NUTM1 EMC7 TRPS1 ZNF444 OVOL3 EWSR1 MAML2 MME KRT15 PLAG1 KRT14 KRT20 PGR PHLDA1 YAP1 OVOL1 PAX8 SOX10 KRT10
TP63 TP53 JMJD7-PLA2G4B ERBB2 ESR1 KRT8 NTRK3 PLIN2 BRD3 CATSPERZ ETV6 OVOL2 AR BRAF CALD1 CD34 NFIB PTGER4 PBX3 GATA3 MAML1 PIK3CA KRT19 MYB MAML3
MYBL1 MAGI1 POU5F1 NSD3 SYP EGFR KIT HRAS TCHH RET ZNF703 CDKN2A CD99 SEPTIN14 CD99L2 NPEPPS CREB1 RFNG ADAMTS20 ENO2 NAPSA EIF3E CLDN4 ALPK1 ZNF592
WWTR1 LGR6 ADGRB3 PECAM1 AKT1 GFAP TFE3 KLF17 PTPRK SH3GL1 DEMA1 S100A6 NCOA4 MED12 ZNF532
